type 1 diabetes mellitus 5
Homo sapiens, GenCC gene-disease validity submissions

Identifier: MONDO:0010863

Genes (1):
- SUMO4 (small ubiquitin like modifier 4): limited (autosomal dominant, PanelApp Australia) PMID:15123604
